Organism: Homo sapiens
Source: Harmonizome dataset Pathway Commons Protein-Protein Interactions
Set type: interacting protein
Association: protein-protein associations from low-throughput or high-throughput protein-protein interaction data
Measurement: association by data aggregation

Genes (1903):
SMARCA5, DLST, ARHGDIB, EEF1B2, PSMD14, ATP1A2, STK3, FKBP8, ARHGAP35, PPP4R3A, RNH1, VAPA, VPS4B, VPS45, SPTAN1, CLTB, PDIA6, GSTO1, PES1, SMC1A, PPIA, STX12, CCM2L, CD2AP, CDK7,
UBD, NHERF2, PIP, HDAC5, RABAC1, PRKCD, CHMP1B, C1QBP, ATAD3C, GIGYF2, EIF3C, DDX17, CDIPT, SRI, PPM1A, VARS1, ZNF326, RPL24, STMN1, TFAM, PAK4, NDUFS1, ARG1, IDS, AFDN,
SNRPD1, PTGES2, ATP5F1A, UBC, MRPS28, DTYMK, RTN3, TUBA1A, TXN, MTHFD1, SLC25A4, CD9, RPL7A, FRYL, H1-1, ENO1, DYNC1LI1, CDK12, PLEK2, EIF2B1, GET4, SEC24C, VAMP3, NOP58, SYNGR2,
DUT, PSMC4, HMGB2, RAB6A, CSNK1A1, GTF3C4, LRRC57, CAPZA2, ILF2, EIF2B5, CLK1, KIF5C, URGCP, VCAM1, DNAJB1, RAB3GAP1, ARHGEF2, MDN1, MAPRE2, ARF1, FLII, VAMP7, CTNNA1, PPT1, RPS14,
RIPK2, LASP1, EPB41L1, MET, CAMK2G, NOS3, ARPC1A, EEF1E1, QKI, CDK1, EIF3E, COPA, HNRNPAB, BMP2K, CLTCL1, MYO1A, PSMD6, SCAMP3, BOLA2, MYO3B, PRMT1, RAB8A, GNAI3, EXOC8, ADCK1,
PPP1R7, ANXA4, FLOT2, MAP4, TYMS, USP15, CDCP1, ZYX, INPPL1, ATP2B3, PRR4, HEATR3, SLC2A4, RPS10, UTP18, LAMB2, LRPPRC, SRSF1, FCSK, RPL22, RPN1, MAD2L1, ATP5ME, KANK2, PLS3,
PLEKHH1, LMAN2, ANP32A, RPL23, NUAK1, GTPBP4, EIF2AK4, GOT1, PPP6R3, HSP90AA2P, IST1, SEPTIN10, RPL38, MAPK9, ANP32B, ARPC3, CYRIA, STK16, PLAA, PFKP, ITGA5, CYCS, CTNND1, PPIL1, SSBP1,
SFPQ, RPL18A, NME1, NDUFA9, PLS1, TAGLN2, ACTL6A, PUF60, H3-4, GMPS, COPE, CSNK2A1, ACO2, H2BC12L, MAPK8IP3, SERPINB12, COIL, SF3A3, EIF3H, SLC25A12, MAPK1, SOS1, DOK1, EIF2B3, LMNB1,
VAV2, EPHB2, RPS11, DDX39B, RACK1, SRPRA, MSH2, TTLL12, ATP1B3, EEF1A2, GRWD1, ATP1A4, CAP1, RRAS2, AP2A2, CNOT3, MAP1A, MYO7B, MOSPD2, HMGA1, PAWR, IMPDH2, FGD4, GNA13, TPM3,
COMT, MEF2A, RBM14, STK10, HNRNPDL, SUMO2, G6PD, BCAP29, RHEB, PGM2, STXBP3, RANBP1, CCT7, MYO1D, RPS29, RPL17, TUBB3, SRP9, YWHAZ, PSMB2, USP26, AGR2, TIMM50, SERPINE1, COQ8A,
PDE4A, TARDBP, DNAJA1, ASPSCR1, RBMX, DSTN, PPP3CA, IPO9, RAP2B, CLTA, MYL6, MTA2, LIMK1, CD59, SH3BP1, ARL6IP1, SERPINH1, KRT5, MYO1E, RPS25, GNAT3, CCT2, IKBKG, NDUFV2, TECR,
AIDA, PRPF4, SNRNP40, CSK, CD44, VASP, NPEPPS, RHOT1, GSTM3, MAPK14, RPN2, SQOR, SLC25A24, ANXA11, GNAI1, YWHAQ, PRXL2A, H2BC9, ANXA1, ITGA6, ACTC1, RPS6KA1, PDLIM7, PABPC1, PRKAA1,
ALDH1L2, ZW10, ADAM28, S100A8, EXOC3, SLC25A5, ACVR1B, EHD1, ATP2A2, ARPC2, MTR, PSMA6, KLB, AZI2, CAMK2D, PABPC3, MUC13, NSUN2, ERLIN1, RAPGEF4, PRDX1, CD46, TLN1, ADAMTSL4, NAP1L1,
WASHC3, GNAS, CYRIB, PA2G4, ATP6V1B1, HYOU1, SRRM2, SETD3, COMMD3, GART, HNRNPH2, MVP, ATP2A1, EIF2B2, TUBB2B, SNRPE, AFF4, CAND1, ACTBL2, NTPCR, RPS3, JAK2, HNRNPL, SUPT5H, CYFIP1,
KRT8, CKAP5, FN1, PAFAH1B2, PPP1CA, SAR1A, KIF2C, RPS26, UPF1, CDK3, DIDO1, EPCAM, XRCC6, TGM3, SUMO3, KIF4A, CKAP4, GMFB, ADD1, XRN2, PYCR2, PHB2, AP3S1, ACTA1, LDHB,
NUP155, TPD52, ATAD1, VDR, TEC, HNRNPU, EFTUD2, SPR, YBEY, STARD5, UACA, CASP10, VDAC1, PLK4, TRAPPC3, GAPVD1, EPHA3, ARL8A, LRRFIP2, FKBP1A, CDC5L, HRNR, RPS21, GAR1, TJP1,
EHD4, CAPZB, LDHA, RPL27A, AP1G1, KRT2, IPO7, ECPAS, ATAD3B, CSNK2B, EBNA1BP2, KRT7, TRIM25, HSPH1, TANK, ATXN10, LUZP1, CSTF3, GNA12, C2CD5, PIN1, TFG, DYNLL1, NPM1, TBK1,
PTBP1, COPB2, KRT6B, RPL12, ATP6V1G1, SND1, GSTP1, GOPC, LGALS1, CPNE1, EPHB4, HDAC7, WEE1, RPS6KA6, SLC2A3, SARS1, RPL13A, SIN3A, CADPS2, EXOC4, GAA, GOLGB1, OGDH, PPP2R2A, CD63,
RPL23A, CS, ATIC, RHOC, ABCD3, ARAF, LGMN, RINT1, ATP6V1A, ARHGEF10L, CACYBP, RPS3A, ACTR3, PPID, VAPB, HBG1, STOM, WASHC5, PPP2R1A, STAU1, CDK4, ADK, ANAPC5, CHMP1A, ESYT1,
VPS37B, APEX1, SNRNP70, DNAJC7, ZFPL1, PLCB3, BAZ1A, RPL28, EIF3G, KRT15, RPS7, RPS18, AP1B1, HACD3, ARHGEF7, TRRAP, RDX, GYS1, CSTA, H2BC13, DIAPH1, PRPF8, CTSD, CANX, PICALM,
VPS51, MYH14, SDCBP, SCFD2, NLK, PIK3R2, H1-4, SCAP, ARL2, KIF20B, RANGAP1, TNIK, MYOZ1, CNOT11, PTP4A1, SSRP1, GPI, RRBP1, PRKD2, CCND1, SF1, FNTA, PLEKHA5, PGK1, COG3,
HEBP2, SGPL1, HDAC1, DHX16, XPO1, RTCB, ACACA, MAP2K3, RAB18, BCCIP, INPP4B, PRDX2, TUBB, ABAT, USE1, COPZ1, SNPH, NTRK1, RBX1, EIF5, PKN3, MAPK7, CUL4A, MEMO1, NDUFS3,
NEXN, TOP2A, DCK, UCHL3, PSMG2, AURKA, EMD, PYCR1, ARF4, HP1BP3, SVIL, RAB11B, EPB41, RMND1, COL8A1, ZFYVE1, SMCHD1, EIF5B, GOSR2, UBE4B, ALDH3A2, HCFC1, RPA1, ANXA9, RAB23,
OGDHL, RPL26, NIBAN2, SYNE1, IFRD1, HCK, RAB12, CDK9, AGPAT5, ITGB1, CSNK2A2, PUS1, GNAO1, KRT77, RAB5A, KHSRP, ELAVL1, TUBB2A, PRPF3, EPPK1, MAP4K5, MAP3K2, CELF2, EXOC6, LYPLA2,
POLD1, STON2, UBE3C, ANXA2, EPHB1, CRKL, ATP4A, PLEC, SHMT2, PSME3, EPB41L2, PCBP1, HNRNPK, PRKAB1, DRG1, RPS6KA2, CAPN1, SLC1A5, LSM14A, M6PR, PHACTR4, RPS13, SWAP70, ACOX3, PKMYT1,
KRT73, ABCD1, UBTF, ARFGEF2, CCT6A, PDAP1, KLC4, CIRBP, MAPKAPK3, UTRN, DST, POLR1C, RPLP0, PPP2R2D, BRAF, NUP93, ACTN2, SCYL1, PIM1, CDK2, SRP54, SNRPA, HSPA5, SCFD1, MACROH2A1,
MACF1, SDF4, ITSN1, SNRPB, HLA-B, GPA33, PLEKHG3, ESR1, ZNFX1, STX17, SAR1B, MAP3K11, RHOG, FMNL1, VPS33B, PCK2, TNFRSF14, TPX2, TMED10, TUBA3C, LARS1, THOC2, H4C6, SPEG, GPRC5A,
HTT, TUBAL3, IGHG1, PTK2, AP2B1, ANKRD11, SUMO1, MCM4, ARAP1, PHB1, NIBAN1, IDH1, EEF1G, NQO1, ARHGAP1, RALB, ACAT1, PSMD11, RACGAP1, SHB, PDHA1, VPS26A, MYO1F, XPO5, MCAM,
DNAJC10, DCTN3, GRK3, ACVR2B, PSMC1, IQGAP2, TJP2, RHOT2, RPLP1, BMPR1A, EIF3M, ACADVL, PRKCSH, ITGB5, SUB1, DTD1, RPS8, PDCD5, MX1, ISG15, TAOK3, RPL35, PDS5B, ALDOA, ALDH1B1,
ECSIT, SRPK1, LSM3, ARHGAP4, MYL4, STAT3, ATXN2L, COL17A1, MATR3, POLR2C, MBNL1, KRT17, RFC4, PYGB, MMRN1, PSMD7, HMGB1, SLC7A1, AKR7A2, CASK, STAMBPL1, APOB, GRAMD1A, ACAP2, PSMC3,
VIPAS39, ZMPSTE24, TCP1, CBL, EZR, EPHA2, DCD, FLNA, MRTO4, WDR77, MDH2, RBM12, TRIP13, FLG2, FEN1, HSPG2, NARS1, RPL32, PSMB1, ARF6, DDOST, CBX3, VPS18, DAPK3, TRAP1,
DOCK5, FUS, SYNJ2BP, UNC93B1, ARPC5, EEF1A1, EEA1, PSMC2, CAT, AAK1, IQGAP1, DDB1, COBLL1, MAGED2, GOSR1, DBN1, ESYT2, ACLY, ILKAP, ACAA1, PTGES3, ST13, UBAP2L, CCNH, RASL11A,
WASHC2C, RTRAF, DDX18, EPRS1, LGALS4, AFG3L2, TLN2, PPP2CA, RPL6, MAP2K2, ZWILCH, RAP1GDS1, TBKBP1, TTN, RAB43, SNX12, GAPDH, NEDD8, RPS15A, CAMKK2, DYRK1A, LARP4B, DDX6, MLEC, BRD3,
ATP6V0C, EXOC7, RAP1A, CLIC5, VPS33A, GAK, SNX4, KLC2, MOGS, ATP6V1C2, PCMT1, KRT10, BZW1, LIMK2, PDIA3, POLR1A, INO80, LYZ, SNX14, AP3D1, TFRC, BROX, WDR36, ABLIM1, SEC23B,
ITGA3, SLC25A11, VPS4A, MARS1, CLGN, ATM, RIMS1, EPS15L1, UCK2, IPO5, UBA7, NSDHL, VSNL1, NRDC, HNRNPM, MRPS23, UBB, AKT1, OPLAH, LGALS3BP, AGK, DDX20, PRKACB, SACK1H, KRAS,
HDHD5, EIF3L, SNX5, ACTG1, GSN, LRRC59, SRC, MLLT1, SNRPF, CAMK2A, CARD9, EIF4E, RANBP17, RPL30, C11ORF48, MRPS34, PRKAA2, NOMO1, PGAM5, XPOT, RBBP4, PIK3C2B, CNBP, ITGAV, CAPRIN1,
VTA1, SIGMAR1, SLC25A13, HADHB, UBA52, P4HB, LIN7C, NAA15, STX3, DAGLB, RBBP7, WASL, PSMD1, NUP188, USH1C, DHX9, XPO7, GEMIN5, KRT19, IPO8, MDM2, SH3GL2, RPL37A, SFXN3, EIF2S1,
EIF6, USP39, BCAP31, LRRC7, SMAP2, FGFR1, GSTM1, DYNC1H1, TMEM94, SNRPB2, STK33, HSD17B10, DNM2, COPG2, RAB13, PITPNB, RRAS, LRRFIP1, MAP2K4, EIF3F, CHP1, RPS6KA3, RIGI, HSD17B4, PTPN6,
DOCK6, CKB, THRAP3, DYNC1LI2, IARS1, ERLIN2, H2AC1, PAFAH1B3, LGR5, XPO4, TUBA4A, CNDP2, MRPL13, PSMD12, FUBP3, XRCC5, PRKAB2, AARS1, TNPO1, AP3B1, EIF3A, RPS9, GALE, TMED2, YBX3,
DECR1, DIMT1, RPL31, MYL12A, AP2S1, SIRT7, RPS24, AHRR, NIPSNAP1, NRF1, SNAP23, BTK, TARS1, SMC4, MSI2, TPP1, HNRNPA1, DGKK, CAMK2B, CFL2, LUC7L2, STRAP, PPP1R9B, ABCF1, RPL29,
H3C2, KRT1, YWHAH, MRPS6, VTI1A, HSP90AA4P, TMOD3, RPS6, RIF1, MYO6, ZWINT, TKT, DNM3, TPR, TRIM28, SQSTM1, HADHA, SRM, SEPTIN11, SEPTIN7, RBM4, ADAM10, PDCD10, UBE2L3, RSU1,
PKLR, MYL12B, STAM, RCC2, RPS6KA4, BLOC1S5, CPSF7, YWHAE, TPI1, COLGALT1, RPL36, CHD3, NUMA1, DNMT1, RAB35, GNAL, SSB, RPL3, GBF1, MARK4, FERMT2, TXLNA, RPS2, TUFM, PFN1,
CALR, PKN1, KPNA2, CAMK1D, YARS1, SGK3, ATXN7, RALA, H2AC19, HARS1, JAK1, LARP1, ACTB, RAN, HOOK1, ATP5PO, FBL, FASN, KIFC1, WDR1, MARCKSL1, WASHC4, SRSF9, H2AZ2, NIF3L1,
EMG1, KRT18, SAFB2, TIMM44, RBM3, ACTN1, ELMO3, HSP90AB1, DNM1, SMAD2, SELENBP1, ANXA6, APC2, PPL, LAMP1, WASHC2A, BUB3, DDX47, CSNK1G3, NEK9, LANCL1, PPP2CB, PPP5C, CCAR1, IWS1,
MAP1B, CSNK1E, CDK5, ULK3, HGS, BAG2, RHOA, PPIH, YWHAB, RAVER1, TMPO, RPL10, RANBP2, CCNT1, STX5, UBE2O, RPS23, SEC23A, ARPC4, SF3A1, PSMC6, DGKQ, NDUFA5, PSMC5, RPS19,
CDK13, MYO1B, NSMCE3, GNB1, ITPR3, HEBP1, CALCOCO2, PRRC2C, UBE2M, MCM7, RAB10, HNRNPR, H2BC11, CTTN, DAB2, EGFR, NAPA, IGF2BP2, MSH6, PRPF6, OTUB1, ANXA5, NHP2, EXOSC10, FLNB,
CHMP5, SERBP1, MAPK8, HLA-C, RPS5, TGFBR1, SCCPDH, ATAD3A, KIF5B, GLRX3, ACAD9, CHD4, NUP210, SEPTIN8, SHC1, PSMD2, FIS1, CPSF6, ALDH2, SACM1L, MELK, RIPK3, GALK1, RIN2, ATP6V0D1,
VAC14, EXOC1, TIAL1, CFL1, NIPSNAP2, PSMA1, NEK11, MCM3, RAB9A, MYL6B, HSP90AB4P, TIA1, NOS2, ATP1A3, EIF3I, ERGIC1, BIN1, DCTN2, SMAD4, ACOX1, PITPNA, ARHGEF1, HDAC6, IGSF8, LRBA,
ALYREF, FAM120A, TUBB4A, ITGB2, TCERG1, ATP2A3, TBC1D4, S100A9, PRPS2, CNN2, CST4, SACK1A, MTOR, PIPOX, HSPE1, COG4, PARP1, GOLIM4, SCP2, MAPRE1, FERMT3, CARS1, SLC25A1, RAB7A, CCT5,
PDLIM1, MAPK3, NCK2, MARK1, TKFC, IFIT5, PSMD9, RPL13, SF3B3, SLC25A3, SNF8, RPL7, MCM5, SEL1L, TNK2, DSP, CYFIP2, MED14, GSTK1, ACVR1, ABO, EIF4G1, PKN2, FAF2, IMMT,
RABL6, TRIM24, IPCEF1, UBE2NL, AXIN1, TK1, NUP50, PSMA2, SPECC1, FER, PTPN1, TOMM70, GNB2, EEF2, PIGK, BRD4, HK2, TAOK1, KLC1, UBXN1, UBE2N, IKBKE, BZW2, GSK3B, MAPK6,
PDPK1, ACTR2, AIMP2, RPS28, KRT16, EXOC2, DHX30, ATP1A1, STOML2, LPCAT2, NEB, MCM6, PSMA7, PLA2G4A, UBQLN1, MYOF, CTNNB1, IKBIP, NUDT21, TP53BP2, LRCH4, RAI14, CDC42BPB, VPS35, SRSF10,
NECAP2, SEPTIN14, PSMB3, UHRF1, NCAPG, SRP68, KRT6A, U2AF2, RPS4X, LPCAT1, VAMP8, GCN1, PNP, FLNC, SEPTIN9, TMX1, CDKN2A, GP1BB, RAB14, ACOT11, AHCY, HSP90B1, EPS8, PIP4K2C, SYNCRIP,
SF3B2, PDCD4, HNRNPH3, ANKRD17, ITSN2, HNRNPF, RAE1, DPYSL2, RABEP1, RPL18, FKBP4, ATP5F1B, HNRNPUL2, YWHAG, SLC2A14, PRKACA, PRPF19, PLEKHF2, EIF2B4, AHNAK, VGF, KCTD12, FLOT1, PDIA4, RPSA,
ADORA2A, RPL11, AP1M2, FUBP1, SNRNP200, DOCK8, TUBA1C, CLTC, ATG5, SRP14, AURKB, VCP, STIP1, CCT3, PSMB4, PRAF2, KRT4, DOCK1, ACP1, RAP1B, EIF2D, PABPC4, EIF3K, CPT1A, GDI2,
ATP2B1, ABR, EWSR1, PLOD1, FAU, KRT13, NOP2, PDHB, SRSF6, SCARB2, TUBB8, TUBB1, PTGFRN, CBR1, QARS, TALDO1, ALDH18A1, RAP2C, KPNB1, ALB, CDH1, KTN1, OXSR1, KRT80, ILK,
RRM1, ARL1, PTPN11, PRMT5, RPL35A, SEC63, SPECC1L, TNPO2, EIF4A2, SCRIB, AIMP1, DLD, ARF5, PLEKHA2, CNOT1, STARD10, PRKDC, NOP56, SCIN, MYH10, HUWE1, DCTPP1, BLVRB, GTF2I, NACA,
NUCLEOLIN, VDAC2, DHCR7, AKR1C1, NSF, PPP1CB, RALY, MCM2, RSL1D1, RPA2, CCT8, SERPINB8, HNRNPA0, GRB2, FBXO22, PRKCA, RPLP2, DSC1, PSMG1, MRE11, ITGA2, JUP, USP6NL, HSPA4, KIF1A,
BABAM2, PRDX3, CBLB, SART3, CNPY3, OSBPL10, APEH, PKM, PSMB5, PRRC1, GARS1, TNK1, DAZAP1, DHCR24, TM9SF1, GRIPAP1, HSPA6, CORO1C, STX4, DDX21, SNAP29, MYH9, RUVBL1, CUL3, TAP1,
YTHDF2, SCAMP2, SNX1, RCC1, STX18, DHX29, FYN, CDC42, KIDINS220, RHOB, RPL21, LRRK1, BPNT1, EIF2S3, AKT1S1, MAGI1, MARK3, DCPH1, TOMM34, TESK2, IFT54, UBR4, EXOC5, GSK3A, PUM1,
PIK3R1, CUL4B, HTRA1, CD81, RARS1, SKP1, TRAPPC4, RPS6KA5, CORO1B, PPA1, SLC25A33, DDX1, APOBEC3C, PRKCQ, SLC7A5, PPP1R12A, NONO, RSF1, SMU1, RPL5, KYNU, CPNE3, NRBP1, PDS5A, PCBP2,
HAT1, GEMIN4, STAT1, GLYR1, SET, PLIN3, BET1, SEC16A, PSEN1, SEPTIN2, CORO7, MAP3K3, RAB19, SEC31A, OPA1, LRP10, SDHB, SF3B4, ATF2, HIP1R, MTREX, TUBB4B, SMC2, ANXA3, XRCC4,
NUDC, KIT, ABLIM3, NCBP1, PELP1, ABCE1, MPP1, UQCRC2, SUN2, HIP1, OSBP, IGF2BP3, GFPT1, STEAP3, HNRNPD, PAICS, RAB17, MYBBP1A, UGDH, HBG2, PDCD6IP, SFT2D3, WASF2, BLOC1S6, STK4,
TPM2, EIF3B, NRAS, RNPEP, CAPN2, RPL19, OTULINL, KIF2A, GOLPH3, SRP72, SNX3, HNRNPA2B1, HSPA8, ALAD, PLEKHA7, SMARCB1, TYK2, ACTG2, HNRNPA3, YES1, KHDRBS1, SLC2A1, ATG7, ARCN1, IGF2R,
PPP1CC, DYNC1I2, USP9X, TPM1, NAT10, TBC1D15, SNX2, TGM2, COPG1, RPS15, RPS16, RPRD1B, DARS1, LYN, ACOT8, TUBB6, CTPS1, ATP5F1C, SNRPA1, CAB39, TOP1, NCSTN, DDX42, EIF4A1, LMNA,
PHGDH, HIPK1, SYNE2, IDH2, LIMA1, ITGA4, TAP2, TRIM3, IPO4, TNFAIP8, CAPNS1, DSG1, RPL15, EML4, RPS27, PTK2B, UBASH3B, PSMA4, GET3, EIF4G2, SNRPD2, SLC30A9, CSDE1, HSP90AA1, MYO1C,
ASAH1, HSPA9, SURF4, TMED9, USP8, HNRNPH1, CLNS1A, VPS28, MSN, PRKAG1, ATP6V1E1, CTPS2, AGRN, SEC61B, RABL3, DNAJA2, ATP6V1D, VPS25, EIF4A3, RPS12, SARNP, SNRPD3, SEC22B, ARHGAP8, AP2M1,
HTATSF1, CISD2, KRT78, RAB21, PPA2, STAG1, SDHA, ETF1, ATP6V1C1, SF3B1, FRMPD3, ALDOC, RAB1A, PTPN18, RUVBL2, PHF5A, PTTG1IP, EPS15, EIF4G3, GNL3, NHERF1, LCP1, RAB11A, NAPG, EEF1D,
RAD50, NME2, RPL8, DHX15, CCT4, ATL3, LSM12, SACS, VPS29, SCAMP1, GNA11, PRKAR2A, NDUFA2, GOLGA7, STAT5B, GTF2B, NIP7, ATP6V1B2, CENPV, RPL4, RAB5C, GRK2, VPS16, ABL2, ACOT13,
ICAM1, ASNS, NUP214, MIF, UBL5, RAB2A, LRRC8C, CCDC50, PSMB6, SLC3A2, EPS8L3, TUBA1B, CNOT10, PLA2G4B, GFPT2, CAD, IKBKB, FAR1, H1-5, CDC73, BAG6, NUP205, CLDN3, CAVIN1, AP2A1,
EIF2AK1, FCHO2, CSNK1D, EIF3J, EPN1, KRT31, AGFG1, DNMBP, MNAT1, STX16, POT1, SMARCA4, KRT14, CDK6, DNAJC9, RPL14, SAMHD1, SYK, U2AF1, G3BP1, VCL, ATP2B2, OLA1, RAC1, YBX1,
TXLNG, CSNK1A1L, TOM1, CHCHD3, RAB33B, HSPA1B, PRKCB, ILF3, MARK2, CDC37, MYO18A, SRSF3, DNAJC13, TTC9C, SIPA1, ANXA7, LONP1, MRPL43, DDR1, ACTN3, SLK, HBE1, SLIRP, HSP90AB2P, KARS1,
WNK1, KIF5A, FDFT1, BYSL, STXBP2, SYNPO, MRPL19, CHI3L1, KRT9, CHLSN, CSE1L, PSMA3, DDX5, ELMO2, MAP3K4, RPS20, CLIC1, POLR2E, BAZ1B, UBA1, IQGAP3, CAPZA1, HBA2, RAB5B, COPB1,
IGHA1, GNAI2, GANAB, RAC2, MYOZ2, PRKAG2, H1-10, PRDX6, DNM1L, EIF3D, VIM, HSPB1, CHMP2A, ETFA, PCM1, UCHL5, PFKL, SPTBN1, PI4KA, DUSP3, S100A6, ITGB4, PDCD6, RAB15, NCKAP1L,
ALPK3, HLA-A, HSPD1, HSPA1L, BCLAF1, ADRM1, CLIC2, UBQLN2, PSMA5, MAP4K2, SMC3, VPS36, PTPN23, DOK2, TP53BP1, HNRNPUL1, LMO7, FARSB, PCNA, ATP6V1H, GLUD1, FSCN1, GOLGA2, VAV3, SIK2,
PDLIM5, MPRIP, IDI1, DDX3X, PSMD3, EPS8L2, RPL27, SNX13, RPL10A, ERGIC3, FNBP1L, PSMD4, PLXNB2, COMMD5, TAOK2, SIK3, ANAPC7, PSMD13, SEC61A1, IGF2BP1, EIF4H, NQO2, ATP2B4, SNU13, USO1,
HNRNPC, CHMP4B, DLAT

Gene set: ACTN4
actinin, alpha 4. Alpha actinins belong to the spectrin gene superfamily which represents a diverse group of cytoskeletal proteins, including the alpha and beta spectrins and dystrophins. Alpha actinin is an actin-binding protein with multiple roles in different cell types. In nonmuscle cells, the cytoskeletal isoform is found along microfilament bundles and adherens-type junctions, where it is involved in binding actin to the membrane. In contrast, skeletal, cardiac, and smooth muscle isoforms are localized to the Z-disc and analogous dense bodies, where they help anchor the myofibrillar actin filaments. This gene encodes a nonmuscle, alpha actinin isoform which is concentrated in the cytoplasm, and thought to be involved in metastatic processes. Mutations in this gene have been associated with focal and segmental glomerulosclerosis. [provided by RefSeq, Jul 2008] (NCBI Entrez Gene Database, 81)
Link: http://www.ncbi.nlm.nih.gov/gene/81
